Organism: Homo sapiens
Source: Probes & Drugs

Targets (5):
- LMNA (lamin A/C): biochemical pActivity 8.2
- NPC1 (NPC intracellular cholesterol transporter 1): biochemical pActivity 5.75
- POLB (DNA polymerase beta): biochemical pActivity 6.5
- RAB9A (RAB9A, member RAS oncogene family): biochemical pActivity 6.05
- SMN1 (survival of motor neuron 1, telomeric): biochemical pActivity 4.95

Compound: PD231204
